Gene list: Gastric ulcer
Species: Homo sapiens
Database: Enrichr library DisGeNET
Set type: genes associated with a disease
Resource: https://www.disgenet.org

Genes (94):
ABO ACE ADM ADRB3 AGT ANGPT1 ANGPT2 ANXA1 ARID1B BAD BCL2 BCL2L1 BDKRB1 BDKRB2 CAT CCK CCL2 CFTR COL18A1 CXCL8 CYP2C19 CYP2C9 EDN1 EGF EPO
F13A1 FGF2 FGFR2 FN1 FOXO4 GAL GAST GHRL HGF HIF1A HNMT HRH3 IAPP IDUA IL10 IL11 IL17A IL1B IL1RN IL2 KLK1 LEP LGALS1 MET MMP13
MMP2 MMP3 MMP7 MMP9 MT-CO1 MT-CO2 MUC5AC MUC6 NFE2L2 NFKB1 NOS2 NOS3 NRG1 OXT OXTR PDGFA PGC PLAU PSCA PTGS1 PTGS2 REN S100A8 SDC1 SERPINB2
SERPINE1 SHH SOD1 SOD2 SPINK1 SRF SSB SST TEK TFF1 TFF2 TIMP1 TLR1 TLR2 TNF TP53 VCAM1 VEGFA VGF
